# H3K27me3 Bone Marrow Derived Mesenchymal Stem Cell Cultured Cells

Organism: Homo sapiens
Source: Enrichr library Epigenomics Roadmap HM ChIP-seq
Set type: genes marked by a histone modification in a cell type, from ChIP-seq
Resource: http://www.roadmapepigenomics.org/

Genes (832):
PAX5, DOC2B, FGF6, SYK, CHRFAM7A, MAST4, KRTAP10-10, NTS, PRIMA1, AIF1L, SLC2A14, LHFPL3, KCTD8, GLYATL3, ANKRD55, FRAS1, XPNPEP2, SH2D7, TSLP, KCNK18, LRFN5, ATAD3A, DMP1, GPR88, DLGAP1,
LILRA6, ROBO2, F11R, NBEA, UPK3A, KLRD1, CRMP1, TMEM181, GCK, OR51A7, LILRB1, RIPK3, GH2, CSH2, GAL3ST4, FERD3L, GPR160, SGCZ, TDRD1, TBX21, SLAIN1, OR2AT4, RNF223, ANO3, GABRA2,
RYR2, TACR3, NDRG2, OPALIN, KCNH8, EMX1, MYH14, CNTN4, B3GNT5, COLEC12, OR1I1, PF4V1, KHDRBS2, CMTM8, CDH7, TMEM151A, ERN2, CNGA2, ISL1, NYX, SCGB1C1, RAMP2, OR51S1, GPNMB, PLD5,
MIR20B, LILRA1, CLEC1B, CD3D, MYOZ1, RD3, CALY, SLC27A6, COL22A1, FGFR4, ANGPT4, SIRPG, SLC7A14, CNTNAP5, LHX5, CD24, KPRP, SV2B, LILRA4, GPR26, NCAM1, ASB14, CNFN, SCGB3A1, SOX8,
TMEM54, COL9A2, UGT1A5, GRIK3, PCDHB1, GIMAP8, PITPNM3, LGSN, RAPGEF4, TMEM235, NUP210, BCL2L14, CDO1, IFNA16, UNC5C, ADAM22, POU3F2, GSX2, ESYT3, TEDDM1, PGLYRP3, BMP5, PRKAA2, ATP13A4, PTPRD,
RBP7, PLEKHB1, CXCL2, SEMA6D, DIRAS2, PIK3R5, HMX1, HES6, KIAA1210, KCNG4, HS3ST2, BCL2L10, LCP1, AOC3, SPATA13, SPINT1, MPZ, FOXI2, HPSE, ARVCF, EVI5, LAMA5, APOE, ZMYND15, CXCR4,
FAM110C, GPR15, NACAD, ALG1, FAM156A, CCR8, GJD4, NIPAL1, PLCG2, F2RL1, MYF5, KREMEN1, KCNK1, SLC34A1, HDC, PATL2, PODN, FSIP2, FUT2, MMP28, PHACTR1, SLCO2A1, PEX5L, CRYBB2, SKOR1,
FREM3, KCNB1, GALNTL6, KRTAP10-8, GAB3, HES7, UGT1A8, IFNA14, GCA, CHST9, TBX5, SDR16C5, TMC6, MAK, HOOK1, BAIAP3, ASPDH, CRYGA, CHAD, DCLK1, CCR4, KRTAP10-1, DPYSL2, CPLX2, TAS2R7,
KRTAP10-11, ABHD12B, FMO6P, OR4D10, GPR158, ISLR2, DGKZ, GRIN1, MAG, FCN2, PRR9, RIT2, MFSD2B, VIL1, P2RX5, KRTAP5-7, STAB2, STARD9, COMP, PECR, DAPL1, UNC93A, CSH1, CASKIN1, SORCS3,
LYPD3, SORCS1, EPS8L1, SEZ6L2, IFNA1, TRIM17, CXCL3, GRHL2, HOXD3, ARMCX4, NRGN, TG, CRYGD, FUT9, CHRNA7, IFNA2, TMEM145, KLHL23, GPRC5C, CD300LD, SCGB1C2, TCAM1P, HCN2, TNFSF14, MYOD1,
NRG3, TF, ANK2, ATAD3C, IFNA10, FGF9, RASL10A, PCDHAC2, CD207, HPR, TAS2R60, STXBP2, XKR4, STAC2, TTLL10, CLSTN3, AP1M2, FCGR3B, RBM46, DSG2, MYCN, BTNL9, MMP24, CNKSR2, CTNNA2,
ANXA3, LMF1, SDK2, HR, IFNA17, STX11, RSPO3, PLAGL1, NKAIN2, ACR, DGAT2, SLC34A3, CMKLR1, MIR188, CCKAR, UGT1A4, KCNA6, MBP, DNAH10, NR3C2, VWA5B2, TMC5, FAM107A, HTRA3, GABRG3,
GPR63, SYN3, ACAN, NR1H4, UGT8, GH1, PF4, AKAP6, NOVA1, TMEM132D, SMPX, ISM2, SLFN11, PAH, LMTK1, TNFRSF13C, CAND2, MIR363, FAM78B, SCUBE2, SNX31, DOC2A, TRPM5, EPHA1, SLC40A1,
EPHA6, TGM7, DLL4, LPAR4, KLHL31, ELAVL2, MLANA, CTPS2, MTNR1B, NOBOX, MIXL1, SLC27A2, PCDH17, SBK1, PNMA2, IFNA6, COL4A3, CTNNA3, HP, GLRA3, TNP2, ATP12A, KIF26A, KLC3, GJA4,
SLFN13, MT1X, RDH8, SLC15A1, COX4I2, TSPAN8, GPR179, NKG7, TMIE, EPN3, ART5, COX6A2, ZNF804B, ADAM33, PPP1R3B, UNC5D, MIR1298, AQP3, MIP, OR4F6, GNA14, AGBL4, GFRA3, KSR2, WAS,
PPM1N, ANKRD45, GAS7, RYR3, ADARB2, MAP7D2, PGA3, SORBS2, LAMA3, CNTNAP4, RAG1, NKX1-2, ACTL6B, KCNN2, NODAL, NCAM2, ETS1, CHGA, MIR1912, ADAM8, ELAVL4, IGDCC3, CHMP7, IL16, KRTAP10-4,
DGCR6L, HCAR3, TMEM169, PID1, REST, VWA3B, CYP4F22, FZD10, DHDH, GRM3, TTC39A, ATP1B2, OR6C2, MAP3K1, RPRM, MYBL2, SALL2, PCSK9, HIF3A, TLL1, FCGR3A, ANO5, CHN1, AQP5, LRRC43,
GPR61, KRT78, SV2A, ATAD3B, NANOS2, ST8SIA4, KLHL1, RGS16, PLXDC2, KLHDC7B, GRAP2, CKB, CDH6, DRD4, PCBP3, IL17C, GCM1, GRIN2D, PLA2G2D, SLC35F3, KCNAB1, HCAR2, PCDH20, TBX1, CREB3L3,
MIR19B2, PTCHD1, COL9A3, RXRG, GRIN3B, TNS3, SFMBT2, TRAPPC2, SLCO1C1, CD8B, TNFRSF18, MYLK4, FXYD3, PGR, WNT11, FABP1, TSHB, LUZP2, FLT4, ALG1L2, GHSR, MIR92A2, GUCY1B2, GPR139, MEOX2,
PCK1, PAPOLB, LIPC, DLK2, DAPK2, SLC6A17, POLR2M, KCNS2, SLC24A3, KRTAP10-9, NELL1, HRK, AQP4, OLFM3, SHISA3, CLEC6A, LRRC25, DMRTC2, IFNA7, HSF4, PDGFB, AQP1, GRB7, PLA2G2F, NPM2,
PM20D2, KRTAP5-10, HYDIN, AQP8, SLC11A1, ATP6V0A4, DAO, MIR1247, MCHR1, DKK3, RSPO1, BEAN1, FHL5, GCOM1, MAST1, CCDC160, LEF1, POU1F1, MDGA2, BEST2, PLA2R1, CCDC166, APOH, SYCN, REM1,
ZIC2, KATNAL2, ELMO1, GLT1D1, SYT5, OR6C74, CLVS2, SACK1B, RET, CLIC6, CACNG8, UGT1A7, CDH8, LILRA3, DSC2, COL4A4, MIR128-2, SLITRK3, HRH2, NPAS4, CTNND2, SLC35D3, SV2C, CDCP1, CRYBA4,
ROBO1, WFDC10B, EPO, ST8SIA6, NRIP2, CADM4, PNPLA1, PCDHGA2, AS3MT, KRTAP10-6, RPS6KA2, CYP2E1, NRG1, B3GAT1, OLFM2, GIPC2, PCDH8, GNAL, OFD1, OTOS, IGFBP2, FGF12, CHRNB4, NIPAL4, CIMAP1B,
DGCR6, OR13C9, NKX2-3, TDO2, VIPR2, CXCL9, IFNA21, CCDC68, SLC24A2, PAX4, SYBU, DENND2A, KCNV1, STOML3, SLC25A48, GLI1, SLC23A2, RASGRP4, COL2A1, SLC7A10, TIGIT, IGDCC4, CD8B2, MTNR1A, CYSLTR1,
TNFRSF11A, NRK, EFNB3, HSD17B10, TEX15, MT3, PIEZO2, LILRA2, CRTAM, FAM174B, GJA3, IFNA4, ISL2, AIFM3, MYZAP, ABI3, CERS4, PRDM6, ZNF608, NLGN4Y, CNDP1, GRIN3A, CHRD, TTR, NMBR,
EMILIN2, GRIN2B, FAM135B, LALBA, MIR483, HTR5A, SP8, CXCR6, NFE2L3, PHYHIP, UCN, ELAVL3, KRTAP10-2, MDFI, MIR1264, OPRK1, STEAP4, MIR184, FUT2BP, CACNG1, NETO1, SRSF12, TOX3, KCNC3, VAX1,
HAPLN4, MIR18B, TMEM132C, GRIA4, KRTAP10-12, HCN1, KLRG1, PIK3CD, FSCN2, IFNA8, CACNA1B, MIR532, DNAH8, GJD2, JAM2, SYT10, ADAM11, PAX6, TNFSF9, TMEM196, MATK, KCNH4, KRTAP5-4, OR51Q1, CRISPLD1,
TRPC6, TRPV4, SLC7A4, AADACL4, LINC00261, DNAH12, TEKT2, FAM169A, PABPC5, HHEX, SLC10A6, MAP7D3, TNFSF4, CXCL1, SLC12A8, HEPHL1, WDR72, NLGN4X, HS3ST4, OR4B1, SLC16A12, OCLN, PRDM9, SLC4A5, PKP2,
NPNT, OLIG3, SLITRK6, MT2A, LHCGR, MSMB, LGI3, HAAO, SRD5A2, UGT1A9, CHDH, GCG, KCNJ3, COL25A1, OR13F1, SHISA8, GALP, SH3BGRL2, PFKFB1, B4GALNT2, CDH20, PLVAP, OR6C70, IL17RB, OR2C1,
CACNA1G, MIR190B, ADAMTS15, GRM6, LILRB5, IFNA13, UGT1A10, TMEM130, FGF11, NXPH2, HCRTR1, GABBR2, NKPD1, CDH16, LRRC38, ADM2, FIGNL2, CHODL, OR52A5, TECTB, DIO3, PAX1, TNFSF8, PRDM7, CYP27A1,
DNAH11, LRP1B, CBLN4, GJB1, DSC3, COX6B2, OLFML2A, SLC2A3, MIR211, B3GNT7, CADM1, EDN3, KRT19, NDST4, OR51G1, KRTAP5-2, FCN1, DLX4, MBOAT4, THEMIS, STK33, RPTN, NRTN, INPP4B, IFNA5,
GLB1L3, CSHL1, KLHL35, ABCB4, SOWAHB, KISS1R, PGA5, CXXC4, PGA4, LRAT, CA5A, KLK10, ADAMTS16, UCMA, RTN1, TMEM150C, GLRA4, HEY2, NR2E1, CACNA2D3, FGF14, MYBPC2, GVINP1, CYP2G1P, TSGA13,
F13A1, RTKN, FAM156B, CKM, ST6GALNAC1, LILRB2, KRTAP10-5, NPW, RELN, WFDC10A, CBLN2, DDIT4L, UGT1A3, SFRP5, SIRPB1, ANO7, SNX22, CDH18, SPDYE4, EFNA3, ADAM30, CGNL1, ZNF804A, CNTN5, IGFBPL1,
ACP5, MYL3, ST6GALNAC2, KRTAP10-3, KRT26, SCUBE1, MBL2
